GO term: synaptic vesicle localization
Species: Caenorhabditis elegans
Database: Gene Ontology annotations
Description: Any process in which a synaptic vesicle or vesicles are transported to, and/or maintained in, a specific location.
Identifier: GO:0097479
Synonyms: establishment and maintenance of synaptic vesicle localization; establishment and maintenance of synaptic vesicle position; synaptic vesicle localisation
Parent terms: is a vesicle localization
Child terms with annotated genes: synaptic vesicle transport (22); synaptic vesicle clustering (3)
Aspect: biological process
Evidence codes: IMP mutant phenotype

Genes annotated directly (1):
- clec-38 (C-type lectin domain-containing protein 38): involved in, IMP PMID:18434533

Further genes annotated to more specific terms (25):
abi-1, apd-3, cdk-5, cdka-1, cla-1, cyy-1, dhc-1, dyn-1, klc-2, lin-7, lis-1, lnp-1, lrk-1, nud-2, pct-1, sad-1, sng-1, snn-1, snpn-1, syd-2, unc-104, unc-116, unc-16, unc-26, unc-4
